# P-TEFb complex

Organism: Mus musculus
Source: Gene Ontology annotations
Aspect: cellular component
Evidence codes: IEA electronic annotation; ISO sequence orthology; ISS sequence or structural similarity

A dimeric positive transcription elongation factor complex b that comprises a cyclin-dependent kinase containing the catalytic subunit, Cdk9, and a regulatory subunit, cyclin T.

Genes annotated directly (2):
- Ccnt1 (cyclin T1): part of, ISS; IEA; ISO
- Cdk9 (cyclin dependent kinase 9): part of, ISS; IEA; ISO

Identifier: GO:0070691
Parent terms: is a cyclin/CDK positive transcription elongation factor complex
